Organism: Mus musculus
Source: Mouse Genome Informatics, Mammalian Phenotype annotations of single-gene genotypes

Genes whose perturbation gives this phenotype (14):
- Apc (APC, WNT signaling pathway regulator): Apc<tm1Hsa>/Apc<+> PMID:10783317; Apc<tm1Rak>/Apc<+> PMID:11040191; Apc<tm1Rak>/Apc<+> PMID:19578404
- Gast (gastrin): Gast<tm1Lcs>/Gast<tm1Lcs> PMID:15735748
- Lzts1 (leucine zipper, putative tumor suppressor 1): Lzts1<tm1Cro>/Lzts1<+> PMID:17349584; Lzts1<tm1Cro>/Lzts1<tm1Cro> PMID:17349584
- Men1 (multiple endocrine neoplasia 1): Men1<tm1Ctre>/Men1<+> PMID:11158604; Men1<tm1Zqw>/Men1<+> PMID:12819299
- Nfe2l2 (nuclear factor, erythroid derived 2, like 2): Nfe2l2<tm1Mym>/Nfe2l2<tm1Mym> PMID:11248092
- Nudt1 (nudix hydrolase 1): Nudt1<tm1Tts>/Nudt1<tm1Tts> PMID:11572992
- Pax6 (paired box 6): Pax6<Sey-4H>/Pax6<+> PMID:17660683
- Pten (phosphatase and tensin homolog): Pten<tm1.1Gle>/Pten<+> PMID:20194734; Pten<tm1.2Mwst>/Pten<+> PMID:20194734
- Sirt2 (sirtuin 2): Sirt2<tm1.1Cxd>/Sirt2<tm1.1Cxd> PMID:22014574
- Smad4 (SMAD family member 4): Smad4<tm1.1Rob>/Smad4<+> PMID:15215210; Smad4<m4Mag>/Smad4<+> PMID:16518688; Smad4<E6sad>/Smad4<+> PMID:12557227
- Tes (testin LIM domain protein): Tes<tm1Cro>/Tes<tm1Cro> PMID:16033868; Tes<tm1Cro>/Tes<+> PMID:16033868
- Tff1 (trefoil factor 1): Tff1<tm1Mrio>/Tff1<tm1Mrio> PMID:12768581
- Tgfb1 (transforming growth factor, beta 1): Tgfb1<tm1Rif>/Tgfb1<tm1Rif> PMID:19022904
- Tpx2 (TPX2, microtubule-associated): Tpx2<Gt(D028B03)Wrst>/Tpx2<+> PMID:22266221

Further genes annotated to more specific terms (1):
A4gnt

Phenotype: increased stomach tumor incidence
greater than the expected number of neoplasms in the gastric tissue usually in the form of a distinct mass, in a specific population in a given time period
Identifier: MP:0010301
Synonyms: increased gastric tumor incidence; increased gastric tumour incidence; increased stomach tumour incidence; increased susceptibility to gastric tumor; increased susceptibility to gastric tumour
Parent terms: is a abnormal stomach morphology; is a increased gastrointestinal tumor incidence
Child terms with annotated genes: increased gastric adenocarcinoma incidence (3)
